decreased parametrial fat pad weight
Mus musculus, Mouse Genome Informatics, Mammalian Phenotype annotations of single-gene genotypes

less than average weight of the encapsulated adipose tissue associated with the extension of the subserous coat of the uterus laterally between the layers of the broad ligament

Identifier: MP:0009301
Synonyms: decreased parametrial fat depot weight; reduced parametrial fat depot weight; reduced parametrial fat pad weight
Parent terms: is a abnormal parametrial fat pad morphology

Genes whose perturbation gives this phenotype (3):
- Plin1 (perilipin 1): Plin1<tm1Cdl>/Plin1<tm1Cdl> PMID:11371650
- Mstn (myostatin): Mstn<tm1Sjl>/Mstn<tm1Sjl> PMID:11855847
- Gpd2 (glycerol phosphate dehydrogenase 2, mitochondrial): Gpd2<tm1Lbr>/Gpd2<tm1Lbr> PMID:12093799
